# G1 to G0 transition involved in cell differentiation

Organism: Gallus gallus
Source: Gene Ontology annotations
Aspect: biological process
Evidence codes: IEA electronic annotation

A cell cycle arrest process that results in arrest during G1 phase, whereupon the cell enters G0 phase, in the context of cell differentiation.

Genes annotated directly (2):
- ZNF503 (zinc finger protein 503): involved in, IEA
- CAPN3 (calpain 3): involved in, IEA

Identifier: GO:0070315
Synonyms: G1/G0 transition involved in cell differentiation
Parent terms: is a G1 to G0 transition; part of cell differentiation
